GO term: nuclear glucocorticoid receptor activity
Species: Xenopus tropicalis
Database: Gene Ontology annotations
Description: A nuclear receptor activity regulated by glucocorticoid binding and modulating the transcription of specific gene sets transcribed by RNA polymerase II.
Identifier: GO:0004883
Parent terms: is a nuclear steroid receptor activity
Aspect: molecular function
Evidence codes: IEA electronic annotation

Genes annotated directly (1):
- nr3c1 (nuclear receptor subfamily 3 group C member 1): enables, IEA
